Organism: Canis lupus familiaris
Source: Gene Ontology annotations
Aspect: cellular component
Evidence codes: IEA electronic annotation

Genes annotated directly (1):
- MFN1 (mitofusin 1): part of, IEA

Further genes annotated to more specific terms (14):
- A0A8I3NY98
- MTX3 (metaxin 3)
- TOMM20L
- TOMM40L
- TOMM40
- MTX1 (metaxin 1)
- TOMM20
- MTX2 (metaxin 2)
- A0A8I3S5W1
- TOMM22
- TOMM7
- A0A8I3PQT0
- LOC100855486 (mitochondrial import receptor subunit TOM22 homolog)
- TOMM6

GO term: outer mitochondrial membrane protein complex
Any protein complex that is part of the outer mitochondrial membrane.
Identifier: GO:0098799
Parent terms: is a membrane protein complex; is a mitochondrial protein-containing complex; part of mitochondrial outer membrane
Child terms with annotated genes: mitochondrial outer membrane translocase complex (14)
